BHLHE41 (basic helix-loop-helix family member e41)
Homo sapiens, ChEA3 tissue library, adipose

Content: genes co-expressed with the factor in samples of this tissue

Co-expressed genes (300):
NTRK2, EIF4E3, CRY2, DDHD2, EMCN, CD34, MYCT1, NHLRC3, PER3, CALM1, PALMD, MT-ND1, KLF11, C1orf115, AQP7, BHMT2, SLC24A3, RRAGD, CYYR1, MAPT, NR1D2, NDRG2, RTN3, ECM2, MT-ND2,
MARK1, SORBS1, SYNPO, PYGL, FAM107B, MEOX2, MYZAP, ARHGAP42, TMEM150C, CAT, JAM2, ALDH2, ANKRD40, PCDHB4, EFCAB14, LMO2, ASPH, TM4SF18, ADAM22, GNAL, RABL3, ERG, MT-CO1, H2AZ2, GIMAP6,
AIF1L, TMEM37, ENPP4, KAT2B, UPF3A, GIMAP8, MBD2, ITIH5, MTURN, EPB41L2, NOVA1, EZH1, DHDDS, CHRDL1, MCAM, MT-ND4, ADGRL4, GNG2, RGS22, ALDH3A2, GALNT13, PMEPA1, AC013461.1, S1PR1, SNX1,
AIDA, TEF, NOSTRIN, PTGER3, EPB41L1, OSGIN2, HLF, MT-ND5, SH3BGRL2, FAXDC2, GPR160, ZBTB14, SLAIN2, SH3GLB1, CAV1, SLC60A1, ANKRD29, STAT5B, GPC3, VTI1B, VLDLR, SCN4B, BCAP29, YWHAG, AP000445.1,
CD46, POLI, CXCL14, LRRC8C, CD300LG, RHOQ, SNN, CD36, TTPA, ADPRH, PARM1, AMOT, LITAF, GCLC, A2M, ANXA1, RBM17, LPGAT1, ZNF204P, DMTN, SELENOP, THRB, NEK3, NPY5R, UGP2,
MTUS1, ALDH5A1, GNAI1, FMOD, LPAR6, CLIC2, RNF180, FLI1, HTATSF1, TMEM50B, KCNIP2, PPP1R3E, MAOB, NMNAT3, GPRC5B, GYG2, EPHX2, M1AP, IGIP, CAV2, PTGR2, RNF38, ITM2A, RASSF3, AR,
WBP4, HEY1, ARHGEF6, HPSE2, TBC1D15, CSDE1, HSD17B13, FREM1, GIPC3, MYLIP, STX7, MRAS, TSHZ2, ADGRF5, LDB2, CIART, CDH5, KLF8, PPP6C, ZMAT1, OGA, QTMAN, NPY1R, SESTD1, CRTAP,
LGALS8, AFDN, KL, PGRMC2, ADCYAP1R1, HNMT, TSPAN12, MOB3B, SYTL4, GIMAP5, FOXJ3, GHR, PLAAT3, EBF1, CRHBP, SPARCL1, ZNF662, LIMA1, TNFSF10, CCNI, GLYAT, CEBPG, PRKCH, SETD3, SLC25A16,
ITGB1BP1, ABLIM1, PIK3CB, MARF1, OSBPL1A, CCDC85A, SNX5, MTMR12, GOLGA8J, F11R, GAB2, ARHGEF7, N4BP2L1, TMEM254, SV2B, CERT1, AMY2B, CBX7, RP11-568K15.1, GOLGA6L5P, OLFML1, SUCNR1, ZNF704, SHTN1, DIPK2B,
BCL2L2, RP11-693N9.2, CREBL2, MT-CYB, TSPAN18, GNAQ, CIDEB, ANKDD1A, PRKCD, RRAGC, CD93, NR1D1, PPP1R9A, P2RY14, PECAM1, CRYAB, CAPN11, RGS5, CREG1, PKP4, VAMP3, HNRNPH3, DYNLL2, COBLL1, DPY19L2,
MGLL, TENM1, GABRE, CAP2, NSMCE4A, ABLIM3, EPAS1, PRKAR2B, KLHL5, NIPSNAP3B, SEC62, C6orf141, WWP1, VWA5A, CPNE2, SOX7, KLHL3, ACBD5, CHMP3, WAC, BANK1, UBA2, GIMAP1, MYOM1, SLC29A1,
PTPN18, DHFR, TEK, SHE, FLT1, DYNC1LI2, APLNR, RBM25, PNISR, PCDHB12, RNPC3, HABP4, CYP26B1, TSSK3, AIFM2, ADCY6, ARID4A, CCDC170, CD164, RAB6B, PPP3R1, UACA, ANOS1, CCDC28A, HEPN1
